# EPIANDROSTERONE

Organism: Homo sapiens
Source: DSigDB
Evidence: PubChem bioassay activity

Targets (4):
- NLRP3 (NLR family pyrin domain containing 3)
- CHRM1 (cholinergic receptor muscarinic 1)
- CHRM5 (cholinergic receptor muscarinic 5)
- ABCB1 (ATP binding cassette subfamily B member 1)
